Organism: Homo sapiens
Source: Harmonizome dataset PID Pathways
Set type: pathway
Association: protein-pathway associations from curated pathways
Measurement: association by literature curation

Genes (14):
CDC42, GNA12, GNA13, GNAI1, GNAI2, GNAI3, GNAO1, GNAZ, MAPK1, MAPK3, PLCG1, RHOA, S1PR4, S1PR5

Set: S1P4 pathway
Link: http://public.ndexbio.org/#/network/821b0c12-6195-11e5-8ac5-06603eb7f303
